Organism: Homo sapiens
Source: ChIP-Atlas target genes
Method: ChIP-seq peaks within 1 kb of the transcription start site, averaged over public experiments; at most 1,000 genes are listed

Genes ranked by mean peak score (1000):
TAF4, LAMP1, WDR74, KDM4A, HEXA, POLDIP3, WASHC2A, SIRT4, TSR3, GNPTG, TERF1, WASHC2C, ANO10, ABHD5, NAGPA, TAF8, C12orf57, SFT2D3, ZBTB4, POLR2A, ATP13A3, SAXO1, RRAGA, VPS33A, ATMIN,
ISCU, ATXN7L2, RAB22A, GTF2A1, TMEM120B, LSR, TAF12, CEBPA, USP24, MKNK2, NUP188, DOLK, H6PD, PGK1, GFER, AMDHD2, DNAJB1, SLC71A1, TM2D1, NEURL2, CTSA, RNF135, KLHL11, MYLIP, NCOR1,
PDHX, APIP, SH3BP2, RELT, DBR1, FUCA2, TIMM44, PEPD, HES4, PCIF1, MARCHF8, EEF1AKMT4-ECE2, EEF1AKMT4, ALG3, FLOT1, NDUFB1, CPSF2, KEAP1, GTF3C6, ASH1L, GSK3B, ATE1, MOCOS, SRSF7, SDF4,
B3GALT6, URGCP, UBE2S, UBE2D4, FAM53C, CDC25C, PTPMT1, CELF1, TUBGCP3, ATL2, RASA2, RNF169, KMT5B, LOC100287896, LIPT2, MCOLN1, EPC1, DGKZ, FBXW4, MTMR1, SERTAD2, C19orf12, MAP1S, TRMO, CNNM2,
TNIP2, SLTM, POR, H4C12, RC3H2, GADD45GIP1, FAIM, CDR2L, ING5, UBTD1, PKP3, MMS19, SLC61A1, RNPEP, TM2D3, ITGAV, VPS54, TADA2B, CFAP184, RBM15B, HNRNPAB, SOCS1, NAE1, BLTP3B, RITA1,
DDX54, RIOX1, PPM1B, SUMF1, PSMD8, PSKH1, CLCN7, TTI2, ZNF507, TUBGCP5, DNAJC25-GNG10, DNAJC25, DOCK7, UBQLN1, HIC2, NHLRC2, DCLRE1A, COMMD4, CALM1, BRWD1, BLOC1S1, ANKRD39, WDR81, AKAP10, UHRF2,
MGRN1, MTCH2, HOMER1, ARHGEF4, KIF27, DYNLL2, OIP5, NUSAP1, RPP21, RNF220, TMEM238, POMZP3, MTHFS, MTMR10, SIRT3, PSMD13, ADPRS, SSH1, KMT2B, NCOA6, TP53RK, SREBF2, PHF2, CEMIP, B4GALT3,
ZC3H6, WDR82, WDFY1, TEFM, INTS10, GPR107, TIMCC, CSRNP2, HES6, PGAM5, EEF1AKMT2, LOC389831, COMMD9, COMMD1, PRRC2B, ARFGEF2, POFUT1, PLAGL2, FOS, CDC14B, CEP43, TOB1, TMEM181, TAF5, SLC14A2,
SBK1, BCL2L13, SPNS1, LRCH3, MRPS35, TMED4, ZNF621, RPN1, CHID1, TMX4, DNM1L, TTC17, LRBA, GPN1, DMWD, CCDC121, BBC3, USP47, TMED9, PCNX2, GPX4, TSEN15, ZFTRAF1, ARHGEF5, MYO5C,
SCLY, KMT2A, ABHD17C, PGAP6, CMTM7, ATP6V1C1, STRN4, SBNO2, HSF1, FKRP, BOP1, ZFP36L2, SLC25A33, POLR1F, MRPS7, KLF7, GGA3, REXO1, FLII, DOHH, PIK3C2A, EIF2D, UBXN2B, SLC35B2, COQ9,
CIAPIN1, TMEM9B, NIPSNAP2, YARS2, SHPRH, MPI, COX10, OAT, RIMOC1, PRDM2, ZFP64, SPIDR, NSUN4, NFU1, NCOA1, LIN9, DYNC1LI1, BCKDHB, MORC3, HAGH, FAHD1, DRAP1, C11orf68, UBE2J1, SLC20A1,
MANSC4, KLHL42, COX18, ARHGEF11, USP40, TOR2A, TMEM80, PUS7, IMPDH2, GRN, DEAF1, CLYBL, XRRA1, SPCS2, PANK1, NSFL1C, C5orf24, ALG8, UFSP2, NCBP3, HASPIN, APC, WASHC5, VMA12, TFAP2A,
POLDIP2, NSMCE2, HMGCL, UQCRC1, RUFY1, FKBP9, C2orf42, VPS52, TRIP4, TMEM63B, RPS18, PPIA, MRPL14, KAT6A, DNAJC30, CTSB, CLPTM1, BUD23, ZDHHC12, USP21, PMPCA, PEX14, NIPSNAP1, LATS2, ENTR1,
CCZ1B, ATP9B, TMEM168, NLRX1, NFKBID, MSX1, DGKE, C17orf67, ZNF25, TMEM42, PPP5D1P, PPP4R3A, PHYH, MKLN1, CALM3, B4GALT7, TXNDC15, TNKS, PPP1R8, ATG4D, WASF2, UBA3, TRIM25, TMEM217, TBC1D22B,
CTBP1, AARS2, ZNF76, ZDHHC4, PHLDA2, NDUFS4, KATNBL1, C2CD2, TM9SF3, TJP1, IGF2R, GPHRA, CSNK1E, COMT, SLC35E2B, MACROH2A1, GTF2I, FEZ2, WASHC4, STXBP2, SLC15A4, SCCPDH, RFT1, ATP6V0A2, UNC119,
TSPAN10, TMEM50B, TAB1, SPECC1L, PPP2R5A, NPLOC4, MAP3K21, FAM43A, SMG5, RABL6, MTCH1, DDX6, ZNF544, SUV39H2, SLC5A6, GTF2IRD2B, ATRAID, NELFCD, MTHFD2, ERRFI1, CEP20, BTBD1, ATP1B1, THAP4, RAB24,
PRELID1, PACS2, METTL21A, BRF1, ATG4B, TATDN1, SLCO4A1, SHROOM1, RNF19B, RAB11FIP1, PAXIP1, NDUFB9, INTS13, FGFR1OP2, DGKH, PWWP2A, PRPSAP1, LRPAP1, GLRX3, SACK1D, DOCK8, B3GLCT, ABL2, TMEM54, PTPN23,
PPFIBP2, MTA3, CRYL1, SRA1, MAN2C1, LRRK1, DPY19L4, ADSS2, TPI1, TOLLIP, TMEM242, PLEKHM2, PDXDC1, P4HTM, MCPH1, MBD4, MAPK1, KAT5, IFT122, ICMT, FRMD5, C1orf198, BCL7C, AGO3, ZDHHC24,
TRNAU1AP, STK11, STAT5B, RBMXL1, PTPRK, PRSS23, KYAT3, HEATR5A, GADD45G, CLN5, ACYP2, ACTN3, SRP68, PIK3R3, MAB21L4, DNPH1, CLSPN, BMS1, ATP2A2, ANKRD36C, SRD5A3, SMURF2, NUDT19, NUDT16L1, MICALL2,
CCDC85B, TOR3A, SPPL2A, H4C3, DOCK9, CBX2, ATP5MF-PTCD1, ATP5MF, ATP5F1A, ZNF771, ZCCHC10, UBE2Q2, TOR1A, TIGD1, TFAP4, NUDT3, MFSD1, LRRC37A3, LEMD2, EIF4E2, DNAJC13, DLC1, YWHAQ, VWA8, URGCP-MRPS24,
TRAPPC3, NOM1, ME2, MAST2, MAP7D1, BSG, B3GNT2, ASPH, PCBD2, MNX1, XBP1, TLE4, PSMB6, POLR2C, ECI1, D2HGDH, C1orf53, ACAD9, MYO5A, MAN1A2, MALT1, EPCAM, DPP7, BSPRY, AKIRIN1,
ADCK2, UBE2L3, TANGO6, RNPS1, H2AX, CPLANE1, TIRAP, PKD2, MARS2, IDH2, FAM20B, ESYT2, COPS6, TMEM268, STXBP3, NIN, NFIC, LMLN, KIF5B, DRC9, FAM86B2, CARNMT1, ZMIZ2, VPS11, UBE3A,
TRIM32, SLC35E2A, RC3H1, PCMTD2, OSBPL3, NR1H3, ISOC1, HNRNPLL, DALRD3, COMMD6, ASTN2, ACTR5, ACP2, TUBB3, THOC3, THAP6, PCYOX1, LAP3, HOXC5, GLG1, CDC42EP1, BCAR1, RUVBL1, PTCD2, PRXL2A,
NDUFA6, MRPS27, MAP3K2, HENMT1, EIF3B, EEFSEC, ZXDC, ZMAT3, VPS35L, USP34, TRPM4, TMEM175, TMEM117, STK38L, RASEF, RAI14, PITRM1, PAF1, NUP160, LATS1, JPT1, GTF2E2, GAK, FNIP2, EIF2AK3,
EGLN2, DCP1B, CSKMT, CENPBD1P, CD81, CCDC149, C11orf98, TNFRSF11B, TMEM223, TBC1D24, TANC1, RPL7, RDH10, INPP5E, IKZF5, FBXO30, EAPP, CRELD2, COLEC10, HAPSTR1, ALG12, ACADSB, VPS36, TERF2IP, SNX17,
SLC35A1, RNF145, KARS1, EIF2B4, EFNB2, C10orf90, UBA5, STAT1, SLC39A14, RCOR3, GBE1, CSTB, AUH, ARFGEF1, AP5Z1, ACAD11, VPS26A, SPG11, RAD9A, MICU2, MFSD6, LSM14A, CDCP1, ADARB1, ZNHIT2,
ZCCHC3, SPCS1, RHBDD2, POLK, PDIA5, LRP5L, KIF7, KANSL2, IFNAR1, GLT8D1, GFUS, GCH1, ECHS1, DUT, DCTD, CERT1, AFG3L2, VCPKMT, USP48, TEX261, RCBTB1, PFKL, OPN3, DYRK2, DNAJB4,
CHML, C1RL, AK3, THBS1, RABEP2, PTPRA, PTPDC1, PRMT6, PIEZO1, PHKB, KCTD5, JTB, ITFG1, HERC2, CD83, ZNF496, TMBIM4, THOC7, SLC24A1, RNF14, RICTOR, PSMD5, NFYB, NARS1, LIMD1,
KDM4B, KCNQ1, KLHL27, INTS14, HLA-E, DPP3, ATXN7, THOC1, NRF1, MSRB1, MIS18A, MAF1, JMJD7-PLA2G4B, JMJD7, IPO9, GGA2, FAM222B, ASXL2, ZHX1-C8orf76, ZHX1, ZC3HAV1L, TATDN2, SNTB2, SLC35A4, PPT1,
PLXNA3, MTFMT, MSRB2, MCCC2, EIF2B5, DDAH1, CDKL1, APBB3, AP2A2, KRABD5, XPO4, TRIM45, SLC12A8, RIC8A, QSER1, MPHOSPH10, MCEE, KDM5C, BET1L, ZNF598, TTC9, SIN3B, NINJ1, GSK3A, GCFC2,
ELAC1, DCK, CHPT1, ZBTB38, UQCRH, SOCS6, SLC30A6, PYURF, PKN1, PIGY, NIT2, NAGK, MRPL53, MPC2, LRRC41, INTS6, HERC3, FAM149A, FAF2, DCAF6, CSF1, CLN3, REXO5, PRDM11, NDUFAF6,
MUS81, KLHL12, GPR157, ERI2, EGLN1, DNAH14, CRY2, CD320, CCDC137, BTBD2, ZNF786, YWHAH, TARS3, SLC44A2, RBM38, R3HCC1, NSMCE4A, MVB12B, MINDY2, IMPACT, HSP90AA1, GATAD1, FOCAD, DPH5, DGAT1,
CCZ1, RFX3, PPWD1, PPP3CC, NUDT1, MYL12B, MRM2, MARCHF6, LYPLA1, HEXD, DENND11, CENPK, CABLES2, BCR, ZNF74, ZDHHC21, ZBTB39, UGCG, SOD2, RALGDS, RAB6A, PTPN18, PCK2, PABPC4, NRL,
MAN2A2, LPGAT1, ENTPD6, DUSP2, DLG5, DDHD2, C10orf143, SIGIRR, SEC62, PTPN3, PAK6, NXF1, MESD, MAPK8, LONP1, COPG1, CLIP1, CATSPERD, ZNF92, ZNF341, ZNF248, SLC45A4, MLF2, ARHGEF35, ZNF236,
ZDHHC2, TRIM65, TARBP1, SIRT1, RAB11A, PLAGL1, PIAS2, PDF, NIPA1, MSL2, MACIR, LRFN3, KATNAL2, ITSN2, DUSP28, CCDC125, CC2D1B, BABAM1, ANKMY1, VPS28, TJAP1, SUCLG2, SOCS5, SMAD4, SIL1,
RUSF1, MIOS, MB21D2, L2HGDH, KPTN, ITGB1, H2BC11, H2AC11, FNTA, FBXO11, FASN, FAM120AOS, FAM120A, EIF4H, DOT1L, DNPEP, DMAC2L, CDK5RAP2, CCNJ, BCL3, ZNF354B, UBP1, TOMM22, TGFBR1, MRPS24,
LGALSL, KAT2A, INO80, FAM234A, WDR6, TMEM192, TMEM179B, SYT7, SYNRG, STX6, SHOC2, RAD23B, PTPN9, PPM1H, PGGT1B, PCID2, PARL, KRCC1, EIF4E, DVL2, DUSP3, CUL4A, CD2AP, BBIP1, ANKS6,
ALDH5A1, ZIC5, UBTD2, TLCD4-RWDD3, TLCD4, TGFBRAP1, TAOK1, TAF10, SYNCRIP, SELENBP1, PXT1, PRR12, PIGK, PARD3B, P4HA1, NMI, LITAF, KCTD20, EPHX1, BEGAIN, ABRAXAS2, ZNF700, ZNF335, TTC7A, TFRC,
SMAD5, RNF207, PRDM10, PPM1A, NCS1, MCFD2, FOXK1, DCBLD2, ZNF200, ZCWPW1, TMX1, ST3GAL1, PSME3, PIGF, PDS5A, NOTCH2, MEPCE, MAPKAP1, KHNYN, GPD2, FAM169A, EPHB2, ENDOG, CTNNB1, CRIPT,
CCDC50, CBLN3, ZNF286A, TOB2, TLE5, SMAD1, PAIP1, NFKB1, MAP2K2, LBR, HMGN2, H4C15, H4C14, GGCX, FECH, EIF4G1, CEP120, ANKRD40, TRAP1, TMEM64, STK24, SLC35E1, SHB, SELENOT, RALBP1

Factor: INTS5 (integrator complex subunit 5)
